Organism: Rattus norvegicus
Source: Alliance of Genome Resources disease annotations
Evidence codes: IEA electronic annotation

Associated genes (1):
- Fdxr (ferredoxin reductase): implicated via orthology, IEA based on FDXR (Hsa)

Disease: auditory neuropathy and optic atrophy
A multiple mitochondrial dysfunctions syndrome characterized by bilateral auditory neuropathy and optic atrophy that has material basis in homozygous or compound heterozygous mutation in the FDXR gene on chromosome 17q25.
Identifier: DOID:0070735
Synonyms: ANOA; AUDITORY NEUROPATHY-OPTIC ATROPHY SYNDROME; FDXR-related condition; MMDS9A; multiple mitochondrial dysfunctions syndrome 9A
Parent terms: is a autosomal recessive disease; is a multiple mitochondrial dysfunctions syndrome; is a vestibulocochlear nerve disease; is a Auditory Neuropathy; is a Hereditary Optic Atrophies
